# LINC02569

Organism: Homo sapiens
Source: Enrichr library lncHUB lncRNA Co-Expression
Set type: genes whose expression correlates most with the named gene across public RNA-seq samples
Resource: https://amp.pharm.mssm.edu/lnchub/

Genes (100):
- ABHD18 (abhydrolase domain containing 18)
- ABRAXAS1 (abraxas 1, BRCA1 A complex subunit)
- ACCS (1-aminocyclopropane-1-carboxylate synthase homolog (inactive))
- ADGRG5 (adhesion G protein-coupled receptor G5)
- ANKAR (ankyrin and armadillo repeat containing)
- ANKHD1-EIF4EBP3 (ANKHD1-EIF4EBP3 readthrough)
- ATXN7L1 (ataxin 7 like 1)
- BLOC1S5 (biogenesis of lysosomal organelles complex 1 subunit 5)
- CASP8 (caspase 8)
- CAT (catalase)
- CCDC200 (coiled-coil domain containing 200)
- CD34 (CD34 molecule)
- CD96 (CD96 molecule)
- CDK6 (cyclin dependent kinase 6)
- CIITA (class II major histocompatibility complex transactivator)
- CNST (consortin, connexin sorting protein)
- CREBRF (CREB3 regulatory factor)
- DIAPH1 (diaphanous related formin 1)
- DNAH1 (dynein axonemal heavy chain 1)
- EBLN2 (endogenous Bornavirus like nucleoprotein 2)
- EHHADH (enoyl-CoA hydratase and 3-hydroxyacyl CoA dehydrogenase)
- FAM117A (family with sequence similarity 117 member A)
- FAM186B (family with sequence similarity 186 member B)
- FMO4 (flavin containing dimethylaniline monoxygenase 4)
- GAB3 (GRB2 associated binding protein 3)
- GOLGA8H (golgin A8 family member H)
- GOLGA8J (golgin A8 family member J)
- GOLGA8K (golgin A8 family member K)
- GOLGA8M (golgin A8 family member M)
- GOLGA8N (golgin A8 family member N)
- GOLGA8O (golgin A8 family member O)
- GOLGA8Q (golgin A8 family member Q)
- GOLGA8R (golgin A8 family member R)
- GOLGA8T (golgin A8 family member T)
- GPR174 (G protein-coupled receptor 174)
- HEMGN (hemogen)
- HSF5 (heat shock transcription factor 5)
- IL6R (interleukin 6 receptor)
- INVS (inversin)
- ITGA4 (integrin subunit alpha 4)
- KLLN (killin, p53 regulated DNA replication inhibitor)
- KMT2D (lysine methyltransferase 2D)
- LY75-CD302 (LY75-CD302 readthrough)
- MAPK14 (mitogen-activated protein kinase 14)
- MED12 (mediator complex subunit 12)
- MLLT10 (MLLT10 histone lysine methyltransferase DOT1L cofactor)
- MSH5 (mutS homolog 5)
- MTO1 (mitochondrial tRNA translation optimization 1)
- MYO15B (myosin XVB)
- NFE2 (nuclear factor, erythroid 2)
- NUDT13 (nudix hydrolase 13)
- OGT (O-linked N-acetylglucosamine (GlcNAc) transferase)
- OR2W3 (olfactory receptor family 2 subfamily W member 3)
- OR52B6 (olfactory receptor family 52 subfamily B member 6)
- OR52H1 (olfactory receptor family 52 subfamily H member 1)
- OR56B1 (olfactory receptor family 56 subfamily B member 1)
- PBX2 (PBX homeobox 2)
- PIGV (phosphatidylinositol glycan anchor biosynthesis class V)
- POLG2 (DNA polymerase gamma 2, accessory subunit)
- POU4F1 (POU class 4 homeobox 1)
- PPARA (peroxisome proliferator activated receptor alpha)
- PTH2R (parathyroid hormone 2 receptor)
- PTX4 (pentraxin 4)
- RAB37 (RAB37, member RAS oncogene family)
- RNF125 (ring finger protein 125)
- RNF5 (ring finger protein 5)
- RREB1 (ras responsive element binding protein 1)
- S100Z (S100 calcium binding protein Z)
- SEPSECS (Sep (O-phosphoserine) tRNA:Sec (selenocysteine) tRNA synthase)
- SETDB2 (SET domain bifurcated histone lysine methyltransferase 2)
- SIRT5 (sirtuin 5)
- SLC26A1 (solute carrier family 26 member 1)
- SLC35E2A (solute carrier family 35 member E2A (pseudogene))
- SLC60A2 (solute carrier family 60 member 2)
- SPDYE17 (speedy/RINGO cell cycle regulator family member E17)
- SPDYE21 (speedy/RINGO cell cycle regulator family member E21)
- SPDYE3 (speedy/RINGO cell cycle regulator family member E3)
- SPDYE8 (speedy/RINGO cell cycle regulator family member E8)
- SPN (sialophorin)
- SPNS3 (SPNS lysolipid transporter 3, sphingosine-1-phosphate (putative))
- TEC (tec protein tyrosine kinase)
- TEX52 (testis expressed 52)
- TFEC (transcription factor EC)
- TMCO6 (transmembrane and coiled-coil domains 6)
- TMEM106A (transmembrane protein 106A)
- TMLHE (trimethyllysine hydroxylase, epsilon)
- TMPPE (transmembrane protein with metallophosphoesterase domain)
- TRIM10 (tripartite motif containing 10)
- TRIM38 (tripartite motif containing 38)
- TRIM58 (tripartite motif containing 58)
- TTC31 (tetratricopeptide repeat domain 31)
- TUT4 (terminal uridylyl transferase 4)
- TXK (TXK tyrosine kinase)
- WDR88 (WD repeat domain 88)
- ZC3HAV1L (ZC3HAV1 like)
- ZKSCAN3 (zinc finger with KRAB and SCAN domains 3)
- ZMYM6 (zinc finger MYM-type containing 6)
- ZNF70 (zinc finger protein 70)
- ZNF792 (zinc finger protein 792)
- ZNF852 (zinc finger protein 852)
